# apical pole of neuron (GO:0044225)

Organism: Mus musculus
Source: miEAA, GO Annotations indirect mature

microRNAs (8):
- mmu-miR-1195
- mmu-miR-1199-5p
- mmu-miR-298-5p
- mmu-miR-3089-5p
- mmu-miR-363-5p
- mmu-miR-706
- mmu-miR-709
- mmu-miR-876-5p
